# PMC2911390-1755-8794-3-26-S3.XLS-Sheet1-RAS Signature UP

Organism: Homo sapiens
Source: Enrichr library Rummagene signatures
Set type: gene sets mined from supplementary tables of open-access papers
Resource: https://rummagene.com/

Labelled up (107):
ADAM8 ADRB2 ANGPTL4 BMAL2 CALM2 CALU CAPZA1 CCL20 CD274 CDCP1 CLCF1 CSNK1D CXCL1 CXCL2 CXCL3 CXCL5 CXCL6 DENND2C DUSP1 DUSP4 DUSP5 DUSP6 EFNB1 EGR1 EHD1
ELK3 EREG FERMT1 FOS FOXQ1 G0S2 GDF15 GLTP HBEGF IER3 IL13RA2 IL1A IL1B ITGA2 ITPR3 KCNK1 KCNN4 KLF5 KLF6 LAMA3 LDLR LHFPL2 LIF MALL MAP1LC3B
MAP1LC3B2 MAP7D1 MAST4 MMP14 MXD1 MYDGF NAMPT NAV3 NDRG1 NFKBIZ NIPAL1 NT5E OXSR1 PHLDA1 PHLDA2 PIK3CD PIM1 PLAUR PNMA2 PPP1R15A PRNP PTGS2 PTHLH PTPRE PTX3
PVR S100A6 SDC1 SDC4 SEMA4B SERPINB1 SERPINB2 SERPINB5 SESN2 SFN SLC16A3 SLC2A14 SLC2A3 SLC9A1 SPRY4 TFPI2 TGFA TIMP1 TMEM45B TNFRSF10A TNFRSF10B TNFRSF10C TNFRSF10D TNFRSF12A TNS4
TOR1AIP1 TSC22D1 TUBA4A UAP1 UPP1 VEGFA ZFP36

Study: PMC2911390
